# Scc2-Scc4 cohesin loading complex

Organism: Dictyostelium discoideum
Source: Gene Ontology annotations
Aspect: cellular component
Evidence codes: IBA biological aspect of ancestor

A eukaryotically conserved heterodimeric protein complex (comprising adherin and the chromatid cohesion factor MAU2/Scc4/Ssl3) required for the loading of a cohesin, complex onto DNA.

Genes annotated directly (3):
- DDB_G0274275 (hypothetical protein): part of, IBA
- DDB_G0282689 (hypothetical protein): part of, IBA
- DDB_G0283099 (HEAT repeat-containing protein): part of, IBA

Identifier: GO:0090694
Synonyms: Mis4-Ssl3 cohesin loading complex
Parent terms: is a SMC loading complex
